# GOBP_NLRP3_INFLAMMASOME_COMPLEX_ASSEMBLY

Organism: Mus musculus
Source: MSigDB 2026.2.Mm, GO biological process

NLRP3 inflammasome complex assembly

Members (65):
Abhd17a, Abhd8, Adcy7, Atat1, Brcc3, Brcc3dc, Btk, Casp1, Casp4, Casr, Ccdc92, Cd36, Cptp, Csnk1a1, Ddx3x, Dhx33, Eif2ak2, Fam120a, Fbxl2, Gbp5, Gkn2, Gnas, Gsdmd, Hspa8, Igtp,
Irgm1, Irgm2, Kcnj8, Kcnk13, Kcnk6, Lamp2, Lats1, Lats2, Mapk8, Marchf5, Mark4, Mavs, Mefv, Myd88, Nek7, Nek9, Nlrc3, Nlrp3, Or6a2, P2rx7, Plcg2, Ppp2ca, Prkd1, Ptpn22, Pycard,
Sirt2, Stmp1, Tlr4, Tlr6, Tlr9, Trem2, Trim30a, Trim31, Trim65, Ufl1, Usp50, Zdhhc1, Zdhhc12, Zdhhc5, Znfx1

Exact source: GO:0044546
